Structure: main olfactory bulb (part 3 of 8)
Species: Mus musculus
Database: Alliance of Genome Resources curated wild-type expression
Identifier: EMAPA:32809
Parent terms: part of olfactory lobe
Child terms with annotated genes: nucleus of lateral olfactory tract (15); main olfactory bulb subependymal zone (12); taenia tecta (13); main olfactory bulb layer (474)
Aspect: anatomical structure

Genes expressed here, continued:
- Ddo: (TS28, RNA in situ) PMID:26961959
- Ddost: (TS22, RNA in situ) PMID:14681479
- Ddr1: (TS28, RNA in situ) PMID:16602821
- Ddr2: (TS23, RNA in situ) PMID:16602821; (TS28, RNA in situ) PMID:16602821
- Ddrgk1: (TS28, knock-in reporter) PMID:24194600
- Ddx17 (DEAD box helicase 17): (TS28, RNA in situ) PMID:16602821; (TS23, RNA in situ) PMID:16602821
- Ddx19a: (TS27, RNA in situ) PMID:16033648
- Ddx39a: (TS27, RNA in situ) PMID:16033648
- Ddx3x: (TS28, RT-PCR); (TS28, RNA in situ) PMID:8948440
- Ddx5: (TS22, RNA in situ) PMID:14681479
- Dedd: (TS28, RNA in situ) PMID:16602821; (TS23, RNA in situ) PMID:16602821
- Defb11: (TS28, RNA in situ) PMID:16602821; (TS23, RNA in situ) PMID:16602821
- Derl3: (TS25, knock-in reporter) PMID:11422294; (TS23, knock-in reporter) PMID:11422294; 1 more
- Dgcr2: (TS28, RNA in situ) PMID:16602821; (TS28, RT-PCR); 1 more
- Dgcr6: (TS28, RNA in situ) PMID:16602821; (TS28, RT-PCR) PMID:14614146
- Dgcr8: (TS23, RNA in situ) PMID:16602821; (TS28, RT-PCR) PMID:14614146; 1 more
- Dgkb: (TS22, RNA in situ) PMID:14681479; (TS28, RNA in situ) PMID:16602821
- Dgkg: (TS23, RNA in situ) PMID:16602821; (TS28, RNA in situ) PMID:16602821; 1 more
- Dgkq: (TS28, RNA in situ) PMID:16602821; (TS23, RNA in situ) PMID:16602821
- Dguok (deoxyguanosine kinase): (TS28, RNA in situ) PMID:16602821; (TS23, RNA in situ) PMID:16602821
- Dhcr24: (TS22, RNA in situ) PMID:14681479; (TS28, RNA in situ) PMID:16602821; 1 more
- Dhfr: (TS22, RNA in situ) PMID:14681479
- Dhh: (TS28, RNA in situ) PMID:16602821; (TS28, RT-PCR)
- Dhrs3: (TS28, RNA in situ) PMID:16602821
- Dhx30: (TS27, RNA in situ) PMID:16033648
- Dhx57: (TS28, RNA in situ) PMID:16602821
- Dhx58 (DExH-box helicase 58): (TS28, RNA in situ) PMID:16602821; (TS23, RNA in situ) PMID:16602821
- Dhx9 (DExH-box helicase 9): (TS27, RNA in situ) PMID:16033648
- Dip2a: (TS28, knock-in reporter) PMID:26605542
- Dip2b: (TS23, RNA in situ) PMID:16602821; (TS28, RNA in situ) PMID:16602821; 1 more
- Diras1 (DIRAS family, GTP-binding RAS-like 1): (TS28, RNA in situ) PMID:16602821; (TS23, RNA in situ) PMID:16602821
- Disc1: (TS28, immunohistochemistry) PMID:15381924
- Dixdc1: (TS28, RNA in situ) PMID:15857680
- Dkk1: (TS22, RNA in situ) PMID:14681479
- Dkk4: (TS22, RNA in situ) PMID:14681479
- Dlat: (TS22, RNA in situ) PMID:14681479
- Dld: (TS22, RNA in situ) PMID:14681479
- Dlg1: (TS28, RNA in situ) PMID:18618587; (TS28, RNA in situ) PMID:16602821; 2 more
- Dlg2: (TS23, RNA in situ) PMID:16602821; (TS28, RNA in situ) PMID:16602821
- Dlg3: (TS23, RNA in situ) PMID:16602821; (TS28, RNA in situ) PMID:16602821
- Dlg4: (TS28, RNA in situ) PMID:16602821; (TS28, western) PMID:34799629
- Dlk1: (TS22, RNA in situ) PMID:14681479
- Dll1: (TS22, RNA in situ) PMID:14681479; (TS28, RNA in situ) PMID:16602821
- Dlst: (TS22, RNA in situ) PMID:14681479
- Dlx1: (TS22, RNA in situ) PMID:14681479; (TS22, RNA in situ) PMID:21194568; 5 more
- Dlx2: (TS27, RNA in situ) PMID:1687503; (TS26, RNA in situ) PMID:1678612; 13 more
- Dlx3: (TS28, RNA in situ) PMID:16602821; (TS23, RNA in situ) PMID:16602821; 1 more
- Dlx5: (TS28, RT-PCR) PMID:15362572; (TS27, RNA in situ) PMID:15618518; 4 more
- Dlx6: (TS23, RNA in situ) PMID:16602821; (TS22, RNA in situ) PMID:14681479; 1 more
- Dmbt1: (TS28, RNA in situ) PMID:16602821
- Dmbx1 (diencephalon/mesencephalon homeobox 1): (TS23, RNA in situ) PMID:16602821; (TS28, RNA in situ) PMID:16602821
- Dmd: (TS28, knock-in reporter) PMID:9626497
- Dmrta2: (TS22, RNA in situ) PMID:14681479; (TS26, RNA in situ) PMID:41630050
- Dmtf1: (TS23, RNA in situ) PMID:16602821; (TS28, RNA in situ) PMID:16602821
- Dmtn: (TS28, RNA in situ) PMID:16602821; (TS23, RNA in situ) PMID:16602821
- Dmwd (dystrophia myotonica-containing WD repeat motif): (TS27, RNA in situ) PMID:7633444
- Dnajb1: (TS28, RNA in situ) PMID:16602821; (TS23, RNA in situ) PMID:16602821
- Dnajb9: (TS22, RNA in situ) PMID:14681479
- Dnajc16: (TS22, RNA in situ) PMID:14681479
- Dnajc2: (TS28, RT-PCR)
- Dnajc3: (TS28, RT-PCR)
- Dnal4: (TS28, RNA in situ) PMID:16602821
- Dnd1: (TS27, RNA in situ) PMID:16033648
- Dnm2: (TS28, RNA in situ) PMID:16602821
- Dnmt1: (TS28, RNA in situ) PMID:16602821; (TS23, RNA in situ) PMID:16602821; 1 more
- Dnmt3a: (TS28, RNA in situ) PMID:16602821; (TS25, immunohistochemistry) PMID:16288735; 1 more
- Dnmt3l: (TS22, RNA in situ) PMID:14681479
- Doc2g: (TS28, RNA in situ) PMID:16602821
- Dock10: (TS28, RNA in situ) PMID:16602821
- Dock2: (TS28, RNA in situ) PMID:16602821; (TS23, RNA in situ) PMID:16602821
- Dock3: (TS23, RNA in situ) PMID:16602821; (TS28, RNA in situ) PMID:16602821
- Dock7: (TS23, RNA in situ) PMID:16602821; (TS28, RNA in situ) PMID:16602821
- Dock8: (TS28, RNA in situ) PMID:16602821
- Dok1: (TS28, RNA in situ) PMID:16602821
- Dok4: (TS28, RNA in situ) PMID:16602821
- Dok5: (TS28, RNA in situ) PMID:16602821; (TS23, RNA in situ) PMID:16602821
- Dpf1: (TS28, RNA in situ) PMID:16602821; (TS22, RNA in situ) PMID:14681479; 1 more
- Dpf2: (TS22, RNA in situ) PMID:14681479; (TS28, RNA in situ) PMID:16602821; 2 more
- Dpf3: (TS28, RNA in situ) PMID:16602821; (TS23, RNA in situ) PMID:16602821; 1 more
- Dppa1 (developmental pluripotency associated 1): (TS23, RNA in situ) PMID:16602821; (TS28, RNA in situ) PMID:16602821
- Dppa3 (developmental pluripotency-associated 3): (TS28, RNA in situ) PMID:16602821
- Dpyd: (TS22, RNA in situ) PMID:14681479
- Dpysl2: (TS22, RNA in situ) PMID:14681479; (TS28, RNA in situ) PMID:16602821; 2 more
- Dpysl3: (TS24, RNA in situ) PMID:32857879; (TS21, RNA in situ) PMID:32857879; 1 more
- Dpysl4: (TS22, RNA in situ) PMID:14681479
- Drd1: (TS28, RT-PCR); (TS28, RNA in situ) PMID:16602821
- Drd2: (TS28, RNA in situ) PMID:16602821; (TS28, RT-PCR)
- Drd3: (TS28, RT-PCR); (TS23, RNA in situ) PMID:16602821; 1 more
- Drd4: (TS28, RNA in situ) PMID:16602821; (TS28, RT-PCR)
- Drd5: (TS28, RNA in situ) PMID:16602821; (TS23, RNA in situ) PMID:16602821; 1 more
- Drg1: (TS28, RNA in situ) PMID:1280421; (TS22, RNA in situ) PMID:14681479
- Drosha: (TS28, RNA in situ) PMID:16602821; (TS23, RNA in situ) PMID:16602821
- Drp2: (TS28, RT-PCR)
- Dsc2: (TS28, RT-PCR)
- Dscam: (TS28, RNA in situ) PMID:12051741; (TS27, RNA in situ) PMID:9426258; 1 more
- Dscaml1: (TS28, RNA in situ) PMID:12051741
- Dtd1: (TS22, RNA in situ) PMID:14681479
- Dtna: (TS28, RNA in situ) PMID:16602821
- Dtnbp1: (TS23, RNA in situ) PMID:16602821; (TS28, RNA in situ) PMID:16602821
- Dtx1: (TS22, RNA in situ) PMID:14681479; (TS22, RNA in situ) PMID:17953485
- Dtx3: (TS22, RNA in situ) PMID:34321999
- Dtx3l: (TS22, RNA in situ) PMID:18069692
- Dtx4: (TS28, RNA in situ) PMID:16602821; (TS23, RNA in situ) PMID:16602821
- Dtymk: (TS22, RNA in situ) PMID:14681479
- Dus2 (dihydrouridine synthase 2): (TS27, RNA in situ) PMID:16033648
- Dusp1: (TS23, RNA in situ) PMID:16602821; (TS28, RNA in situ) PMID:16602821; 1 more
- Dusp10: (TS22, RNA in situ) PMID:14681479
- Dusp11: (TS28, RNA in situ) PMID:16602821; (TS23, RNA in situ) PMID:16602821
- Dusp12: (TS28, RNA in situ) PMID:16602821
- Dusp14: (TS28, RNA in situ) PMID:16602821; (TS23, RNA in situ) PMID:16602821; 1 more
- Dusp16: (TS28, RNA in situ) PMID:16602821; (TS23, RNA in situ) PMID:16602821; 1 more
- Dusp18: (TS28, RNA in situ) PMID:16602821; (TS23, RNA in situ) PMID:16602821
- Dusp2: (TS23, RNA in situ) PMID:16602821; (TS28, RNA in situ) PMID:16602821
- Dusp26: (TS22, RNA in situ) PMID:34321999
- Dusp3: (TS28, RNA in situ) PMID:16602821; (TS23, RNA in situ) PMID:16602821
- Dusp6: (TS28, RNA in situ) PMID:16602821
- Dusp7: (TS22, RNA in situ) PMID:14681479
- Dusp8 (dual specificity phosphatase 8): (TS23, RNA in situ) PMID:16602821; (TS28, RNA in situ) PMID:16602821
- Dusp9: (TS22, RNA in situ) PMID:14681479
- Dut: (TS23, RNA in situ) PMID:16602821; (TS28, RNA in situ) PMID:16602821
- Dux: (TS28, RNA in situ) PMID:17668377
- Dvl1: (TS25, RNA in situ) PMID:16487141; (TS28, RNA in situ) PMID:16602821; 1 more
- Dvl2: (TS28, RNA in situ) PMID:16487141; (TS28, RNA in situ) PMID:16602821; 3 more
- Dvl3: (TS28, RT-PCR); (TS25, RNA in situ) PMID:16487141
- Dync1i1: (TS28, RT-PCR) PMID:20657784
- Dync1i2: (TS28, RT-PCR) PMID:20657784
- Dynll1: (TS28, RNA in situ) PMID:16602821
- Dynlrb1: (TS28, RNA in situ) PMID:16602821
- Dyrk1a: (TS28, RNA in situ) PMID:16602821; (TS28, immunohistochemistry) PMID:9878567; 1 more
- E2f1: (TS27, RNA in situ) PMID:15618518
- E2f3: (TS22, RNA in situ) PMID:14681479
- E2f4 (E2F transcription factor 4): (TS23, RNA in situ) PMID:16602821; (TS28, RNA in situ) PMID:16602821; 1 more
- E2f6: (TS22, RNA in situ) PMID:14681479; (TS23, RNA in situ) PMID:21194568; 2 more
- E2f8 (E2F transcription factor 8): (TS23, RNA in situ) PMID:16602821; (TS28, RNA in situ) PMID:16602821
- E4f1: (TS22, RNA in situ) PMID:14681479
- Ebag9: (TS23, RNA in situ) PMID:16602821; (TS28, RNA in situ) PMID:16602821
- Ebf1: (TS21, RNA in situ) PMID:9389446; (TS22, immunohistochemistry) PMID:8756438; 3 more
- Ebf2: (TS21, RNA in situ) PMID:9389446; (TS27, RNA in situ) PMID:15618518; 1 more
- Ebf3: (TS27, RNA in situ) PMID:15618518; (TS21, RNA in situ) PMID:9389446
- Ecel1: (TS23, RNA in situ) PMID:16602821; (TS28, RNA in situ) PMID:16602821
- Echdc2: (TS22, RNA in situ) PMID:14681479
- Echs1: (TS22, RNA in situ) PMID:14681479
- Edf1: (TS28, RNA in situ) PMID:16602821; (TS23, RNA in situ) PMID:16602821
- Edn1: (TS28, RT-PCR)
- Ednrb: (TS28, RNA in situ) PMID:16602821
- Eed: (TS28, RNA in situ) PMID:16602821; (TS23, RNA in situ) PMID:16602821
- Eef1a1: (TS28, RT-PCR); (TS28, RNA in situ) PMID:16602821
- Eef1a2 (eukaryotic translation elongation factor 1 alpha 2): (TS28, RNA in situ) PMID:16602821; (TS28, RT-PCR); 1 more
- Eef1b2: (TS27, RT-PCR) PMID:24589776; (TS28, RNA in situ) PMID:16602821; 1 more
- Eef1e1: (TS23, RNA in situ) PMID:16602821; (TS28, RNA in situ) PMID:16602821
- Eef2k: (TS28, RNA in situ) PMID:12213630
- Efemp2: (TS28, RT-PCR)
- Efhd2: (TS28, knock-in reporter) PMID:25133820
- Efna1: (TS22, RNA in situ) PMID:14681479; (TS28, RNA in situ) PMID:16602821; 1 more
- Efna2: (TS23, RNA in situ) PMID:16602821; (TS22, RNA in situ) PMID:14681479; 1 more
- Efna3: (TS28, RNA in situ) PMID:16602821; (TS22, RNA in situ) PMID:14681479
- Efna4: (TS28, RNA in situ) PMID:16602821; (TS23, RNA in situ) PMID:16602821
- Efna5: (TS22, RNA in situ) PMID:14681479; (TS28, RNA in situ) PMID:16602821; 5 more
- Efnb1: (TS22, RNA in situ) PMID:14681479; (TS23, RNA in situ) PMID:16602821; 1 more
- Efnb2: (TS23, RNA in situ) PMID:16602821; (TS28, RNA in situ) PMID:16602821
- Efnb3: (TS28, northern) PMID:8808709; (TS28, RNA in situ) PMID:16602821; 2 more
- Efs: (TS28, RT-PCR)
- Egf: (TS28, RT-PCR)
- Egfr: (TS28, RNA in situ) PMID:16602821
- Egr1: (TS23, RNA in situ) PMID:16602821; (TS28, RNA in situ) PMID:16602821
- Ehf (ets homologous factor): (TS28, RNA in situ) PMID:16602821; (TS23, RNA in situ) PMID:16602821
- Ehhadh: (TS28, RNA in situ) PMID:16602821; (TS23, RNA in situ) PMID:16602821; 1 more
- Ehmt2: (TS22, RNA in situ) PMID:14681479
- Ei24: (TS28, RT-PCR)
- Eif2ak2 (eukaryotic translation initiation factor 2-alpha kinase 2): (TS27, RNA in situ) PMID:16033648
- Eif2b1: (TS28, RNA in situ) PMID:16602821
- Eif2b3 (eukaryotic translation initiation factor 2B, subunit 3): (TS28, RNA in situ) PMID:16602821
- Eif2b4: (TS23, RNA in situ) PMID:16602821; (TS28, RNA in situ) PMID:16602821
- Eif2b5 (eukaryotic translation initiation factor 2B, subunit 5 epsilon): (TS28, RNA in situ) PMID:16602821
- Eif3a (eukaryotic translation initiation factor 3, subunit A): (TS28, RNA in situ) PMID:16602821; (TS23, RNA in situ) PMID:16602821
- Eif3b: (TS27, RNA in situ) PMID:16033648
- Eif3c (eukaryotic translation initiation factor 3, subunit C): (TS28, RNA in situ) PMID:16602821; (TS23, RNA in situ) PMID:16602821
- Eif3h (eukaryotic translation initiation factor 3, subunit H): (TS28, RNA in situ) PMID:16602821
- Eif4a1: (TS27, RNA in situ) PMID:16033648
- Eif4e3 (eukaryotic translation initiation factor 4E member 3): (TS23, RNA in situ) PMID:16602821; (TS28, RNA in situ) PMID:16602821
- Eif4ebp1: (TS23, RNA in situ) PMID:16602821; (TS28, RNA in situ) PMID:16602821
- Elavl1 (ELAV like RNA binding protein 1): (TS23, RNA in situ) PMID:16602821; (TS28, RNA in situ) PMID:16602821
- Elavl2: (TS28, RT-PCR); (TS28, RNA in situ) PMID:16602821; 2 more
- Elavl3: (TS27, RNA in situ) PMID:16033648; (TS28, RNA in situ) PMID:16602821
- Elavl4 (ELAV like RNA binding protein 4): (TS27, RNA in situ) PMID:16033648; (TS28, RNA in situ) PMID:16602821; 2 more
- Elf2: (TS28, RNA in situ) PMID:16602821; (TS22, RNA in situ) PMID:14681479; 1 more
- Elf3: (TS23, RNA in situ) PMID:16602821; (TS28, RNA in situ) PMID:16602821
- Elf5 (E74-like factor 5): (TS27, RNA in situ) PMID:15618518
- Elfn1: (TS28, western) PMID:25047565
- Elk1: (TS22, RNA in situ) PMID:14681479
- Elk3: (TS22, RNA in situ) PMID:14681479
- Elk4: (TS27, RNA in situ) PMID:15618518; (TS28, RNA in situ) PMID:16602821
- Elmo1: (TS25, RNA in situ) PMID:31521773; (TS28, RNA in situ) PMID:16602821; 1 more
- Elmo2: (TS28, RNA in situ) PMID:31521773; (TS28, RNA in situ) PMID:16602821; 2 more
- Elmo3: (TS28, RNA in situ) PMID:31521773; (TS28, RNA in situ) PMID:16602821; 2 more
- Elovl2: (TS22, RNA in situ) PMID:14681479
- Elovl5: (TS22, RNA in situ) PMID:14681479
- Elovl6: (TS22, RNA in situ) PMID:14681479
- Eml4: (TS28, RNA in situ) PMID:17196341; (TS27, RNA in situ) PMID:17196341; 2 more
- Emx1: (TS28, immunohistochemistry) PMID:8843394; (TS28, immunohistochemistry) PMID:9831645; 7 more
- Emx2: (TS28, RNA in situ) PMID:16602821; (TS27, RNA in situ) PMID:15618518; 4 more
- En1: (TS28, RNA in situ) PMID:16602821
- En2: (TS28, RT-PCR); (TS23, RNA in situ) PMID:16602821; 1 more
- Enah (ENAH actin regulator): (TS23, RNA in situ) PMID:16602821; (TS28, RNA in situ) PMID:16602821; 1 more
- Enc1: (TS22, RNA in situ) PMID:14681479; (TS23, RNA in situ) PMID:16602821; 1 more
- Eno1: (TS23, RNA in situ) PMID:16602821; (TS28, RNA in situ) PMID:16602821; 1 more
- Eno2: (TS28, RNA in situ) PMID:16602821; (TS22, RNA in situ) PMID:14681479; 2 more
- Eno3: (TS22, RNA in situ) PMID:14681479; (TS28, RT-PCR)
- Enpp1: (TS28, RNA in situ) PMID:16602821; (TS23, RNA in situ) PMID:16602821
- Enpp2: (TS23, RNA in situ) PMID:16602821; (TS28, RNA in situ) PMID:16602821
- Enpp5: (TS28, RNA in situ) PMID:16602821
- Ensa: (TS28, RNA in situ) PMID:16602821; (TS23, RNA in situ) PMID:16602821
- Entpd3: (TS22, RNA in situ) PMID:14681479
- Entpd4: (TS23, RNA in situ) PMID:16602821; (TS28, RNA in situ) PMID:16602821; 1 more
- Entpd6: (TS22, RNA in situ) PMID:14681479
- Eomes: (TS28, RNA in situ) PMID:10407135; (TS28, RNA in situ) PMID:16602821; 8 more
- Epb41: (TS23, RNA in situ) PMID:16602821; (TS28, RNA in situ) PMID:16602821
- Epb41l2: (TS23, RNA in situ) PMID:16602821; (TS28, RNA in situ) PMID:16602821
- Epb41l3: (TS28, RNA in situ) PMID:16602821
- Epcam: (TS28, RNA in situ) PMID:16602821; (TS23, RNA in situ) PMID:16602821
- Epcip: (TS22, RNA in situ) PMID:14681479
- Epha1: (TS23, RNA in situ) PMID:16602821; (TS28, RNA in situ) PMID:16602821
- Epha2: (TS28, RNA in situ) PMID:16602821
- Epha3: (TS24, immunohistochemistry) PMID:15892098; (TS22, RNA in situ) PMID:14681479; 2 more
- Epha4: (TS23, immunohistochemistry) PMID:14516691; (TS22, RNA in situ) PMID:14681479; 2 more
- Epha5: (TS22, RNA in situ) PMID:15788771; (TS25, RNA in situ) PMID:9221918; 4 more
- Epha6: (TS23, RNA in situ) PMID:16602821; (TS28, RNA in situ) PMID:16602821
- Epha7: (TS23, RNA in situ) PMID:16602821; (TS22, RNA in situ) PMID:14681479
- Epha8: (TS28, RNA in situ) PMID:16602821; (TS23, RNA in situ) PMID:16602821; 1 more
- Ephb1: (TS23, RNA in situ) PMID:16602821; (TS28, RNA in situ) PMID:16602821
- Ephb2: (TS28, RNA in situ) PMID:16602821
- Ephb3: (TS28, RNA in situ) PMID:16602821
- Ephb4: (TS28, RT-PCR)
- Ephb6: (TS28, RNA in situ) PMID:16602821; (TS23, RNA in situ) PMID:16602821; 1 more
- Epm2a: (TS28, RNA in situ) PMID:11355878
- Eps8: (TS28, RNA in situ) PMID:16602821; (TS23, RNA in situ) PMID:16602821
- Eps8l3: (TS22, RNA in situ) PMID:14681479
- Epyc: (TS28, RNA in situ) PMID:16602821; (TS23, RNA in situ) PMID:16602821
- Erap1: (TS28, RT-PCR)
- Erbb2: (TS28, RT-PCR)
- Erbb3 (erb-b2 receptor tyrosine kinase 3): (TS28, RT-PCR)
- Erbb4: (TS28, western) PMID:16488402; (TS27, RT-PCR) PMID:29317193; 1 more
- Erc2: (TS28, RNA in situ) PMID:16602821
- Ercc3: (TS27, RNA in situ) PMID:7805288
- Ercc4: (TS28, RNA in situ) PMID:16602821
- Ercc5: (TS28, RNA in situ) PMID:16602821; (TS23, RNA in situ) PMID:16602821
- Erdr1x: (TS28, RNA in situ) PMID:16602821; (TS23, RNA in situ) PMID:16602821
- Erdr1y: (TS28, RNA in situ) PMID:16602821; (TS23, RNA in situ) PMID:16602821
- Erg (ETS transcription factor): (TS22, RNA in situ) PMID:14681479
- Erh: (TS22, RNA in situ) PMID:14681479
- Ern2: (TS28, RNA in situ) PMID:16602821
- Esco2: (TS22, RNA in situ) PMID:14681479
- Esr1: (TS22, RNA in situ) PMID:14681479; (TS28, RT-PCR)
- Esr2: (TS27, RNA in situ) PMID:15618518; (TS23, immunohistochemistry) PMID:17159139
- Esrp1 (epithelial splicing regulatory protein 1): (TS27, RNA in situ) PMID:16033648
- Esrrg: (TS28, RT-PCR)
- Ess2: (TS28, RNA in situ) PMID:16602821; (TS28, RT-PCR) PMID:14614146; 1 more
- Esx1: (TS27, RNA in situ) PMID:15618518
- Etf1 (eukaryotic translation termination factor 1): (TS28, RNA in situ) PMID:16602821
- Etfa: (TS22, RNA in situ) PMID:14681479
- Ets1: (TS22, RNA in situ) PMID:14681479
- Etv1: (TS23, RNA in situ) PMID:16602821; (TS28, RNA in situ) PMID:16602821; 1 more
- Etv3: (TS28, RNA in situ) PMID:16602821
- Etv5: (TS28, RNA in situ) PMID:16602821; (TS27, RNA in situ) PMID:15618518
- Etv6 (ets variant 6): (TS28, RNA in situ) PMID:16602821; (TS22, RNA in situ) PMID:14681479
- Evl: (TS23, RNA in situ) PMID:16602821; (TS28, western) PMID:10069337; 1 more
- Evx1: (TS23, RNA in situ) PMID:16602821; (TS28, RNA in situ) PMID:16602821
- Evx2: (TS28, RNA in situ) PMID:16602821; (TS23, RNA in situ) PMID:16602821
- Ewsr1: (TS27, RNA in situ) PMID:16033648
- Exosc6 (exosome component 6): (TS23, RNA in situ) PMID:16602821; (TS28, RNA in situ) PMID:16602821
- Ext2: (TS23, RNA in situ) PMID:16602821; (TS28, RNA in situ) PMID:16602821
- Extl3: (TS22, RNA in situ) PMID:14681479
- Ezh2: (TS28, RT-PCR)
- Ezr: (TS28, RT-PCR); (TS22, RNA in situ) PMID:14681479
- F2r: (TS28, RNA in situ) PMID:16602821
- F2rl1: (TS28, RNA in situ) PMID:16602821; (TS23, RNA in situ) PMID:16602821; 1 more
- F2rl2: (TS23, RNA in situ) PMID:16602821; (TS28, RNA in situ) PMID:16602821
- F2rl3: (TS28, RNA in situ) PMID:16602821; (TS23, RNA in situ) PMID:16602821
- F8 (coagulation factor VIII): (TS28, RT-PCR)
- Fabp3: (TS28, northern) PMID:7956838; (TS22, RNA in situ) PMID:14681479; 1 more
- Fabp4 (fatty acid binding protein 4, adipocyte): (TS28, RNA in situ) PMID:16602821; (TS23, RNA in situ) PMID:16602821
- Fabp5: (TS23, RNA in situ) PMID:16602821; (TS28, RNA in situ) PMID:16602821
- Fabp7: (TS28, western) PMID:7956838; (TS28, northern) PMID:7956838; 2 more
- Fadd: (TS28, RT-PCR)
- Faf1: (TS28, RT-PCR); (TS22, immunohistochemistry) PMID:21849551
- Fah: (TS22, RNA in situ) PMID:14681479
- Faim2: (TS28, RT-PCR)
- Fam114a2: (TS22, RNA in situ) PMID:14681479
- Fam120a: (TS28, immunohistochemistry) PMID:18413649
- Fam131a: (TS23, RNA in situ) PMID:16602821; (TS28, RNA in situ) PMID:16602821
- Fam171b: (TS28, RNA in situ) PMID:16602821; (TS23, RNA in situ) PMID:16602821
- Fam193b: (TS23, RNA in situ) PMID:16602821; (TS28, RNA in situ) PMID:16602821
- Fam222b: (TS28, RNA in situ) PMID:16602821
- Fam234b: (TS28, RNA in situ) PMID:16602821; (TS23, RNA in situ) PMID:16602821
- Fam89b: (TS24, RNA in situ) PMID:10512749; (TS28, RNA in situ) PMID:10512749
- Farp1: (TS23, RNA in situ) PMID:16602821; (TS28, RNA in situ) PMID:16602821
- Farp2: (TS24, RNA in situ) PMID:12935915; (TS25, RNA in situ) PMID:12935915; 5 more
- Fars2: (TS22, RNA in situ) PMID:14681479
- Farsa: (TS22, RNA in situ) PMID:14681479
- Farsb: (TS22, RNA in situ) PMID:14681479
- Fas: (TS28, RT-PCR)
- Fasn: (TS22, RNA in situ) PMID:14681479
- Fat1: (TS28, RNA in situ) PMID:16059920
- Fat2: (TS28, RNA in situ) PMID:16059920
- Fat3: (TS28, western) PMID:17131403; (TS28, RNA in situ) PMID:16059920; 7 more
- Fbl: (TS28, western) PMID:28337219
- Fblim1 (filamin binding LIM protein 1): (TS26, RNA in situ) PMID:21194568
- Fbln5: (TS28, RNA in situ) PMID:16602821
- Fbxl5: (TS23, RNA in situ) PMID:16602821; (TS28, RNA in situ) PMID:16602821
- Fbxo38: (TS23, RNA in situ) PMID:16602821; (TS28, RNA in situ) PMID:16602821
- Fbxw2: (TS23, RNA in situ) PMID:16602821; (TS28, RNA in situ) PMID:16602821
- Fcer1g: (TS28, RNA in situ) PMID:16602821; (TS23, RNA in situ) PMID:16602821
- Fdft1: (TS22, RNA in situ) PMID:14681479
- Fdps: (TS22, RNA in situ) PMID:14681479
- Fem1a: (TS28, RNA in situ) PMID:16602821; (TS23, RNA in situ) PMID:16602821
- Fem1b: (TS23, RNA in situ) PMID:16602821; (TS28, RNA in situ) PMID:16602821
- Fem1c: (TS23, RNA in situ) PMID:16602821; (TS28, RNA in situ) PMID:16602821
- Fer: (TS28, RNA in situ) PMID:16602821; (TS23, RNA in situ) PMID:16602821
- Fes: (TS28, RNA in situ) PMID:16602821; (TS23, RNA in situ) PMID:16602821
- Fez1: (TS28, western) PMID:18647754
- Fezf2: (TS28, RNA in situ) PMID:16602821
- Fgd1: (TS28, RT-PCR)
- Fgf1 (fibroblast growth factor 1): (TS22, RNA in situ) PMID:14681479; (TS23, RNA in situ) PMID:16602821; 1 more
- Fgf11: (TS23, RNA in situ) PMID:16602821; (TS22, RNA in situ) PMID:14681479; 2 more
- Fgf12: (TS22, RNA in situ) PMID:14681479; (TS22, RNA in situ) PMID:16123981; 3 more
- Fgf13 (fibroblast growth factor 13): (TS22, RNA in situ) PMID:14681479; (TS28, RNA in situ) PMID:10644718
- Fgf14: (TS28, RNA in situ) PMID:8790420; (TS22, RNA in situ) PMID:17953485; 1 more
- Fgf15: (TS26, RNA in situ) PMID:12915315; (TS21, RNA in situ) PMID:11922976; 10 more
- Fgf18: (TS22, RNA in situ) PMID:14681479
- Fgf9: (TS28, RT-PCR); (TS22, RNA in situ) PMID:14681479; 2 more
- Fgfr1 (fibroblast growth factor receptor 1): (TS28, RT-PCR); (TS28, RNA in situ) PMID:16602821; 4 more
- Fgfr2: (TS28, RNA in situ) PMID:16602821; (TS22, RNA in situ) PMID:38056728
- Fgfr3: (TS28, RNA in situ) PMID:16602821; (TS23, RNA in situ) PMID:16602821
- Fgfr4: (TS23, RNA in situ) PMID:16602821; (TS28, RNA in situ) PMID:16602821
- Fgfrl1: (TS28, RNA in situ) PMID:16602821; (TS23, RNA in situ) PMID:16602821
- Fh1: (TS22, RNA in situ) PMID:14681479
- Fhl1: (TS22, RNA in situ) PMID:14681479
- Fibcd1: (TS28, RT-PCR) PMID:35916241
- Fjx1: (TS22, RNA in situ) PMID:16145673; (TS27, RNA in situ) PMID:10072791
- Fkbp2: (TS28, RNA in situ) PMID:16602821; (TS23, RNA in situ) PMID:16602821
- Fkbp3: (TS22, RNA in situ) PMID:14681479
- Fkbp5: (TS28, RT-PCR)
- Fkbp7: (TS28, RNA in situ) PMID:16602821
- Fktn: (TS28, RNA in situ) PMID:16602821; (TS23, RNA in situ) PMID:16602821; 1 more
- Flot1: (TS22, RNA in situ) PMID:14681479
- Flot2: (TS28, RT-PCR)
- Flrt2: (TS28, RNA in situ) PMID:16602821; (TS23, RNA in situ) PMID:16602821
- Flt1: (TS28, RNA in situ) PMID:16602821; (TS28, RT-PCR); 1 more
- Flt3: (TS28, RNA in situ) PMID:16602821; (TS23, RNA in situ) PMID:16602821
- Flt3l: (TS28, RNA in situ) PMID:16602821; (TS23, RNA in situ) PMID:16602821
- Flt4: (TS28, RNA in situ) PMID:16602821
- Fmo3: (TS28, RNA in situ) PMID:16602821; (TS23, RNA in situ) PMID:16602821
- Fmod: (TS28, RNA in situ) PMID:16602821; (TS23, RNA in situ) PMID:16602821
- Fmr1: (TS27, RNA in situ) PMID:16033648; (TS23, RNA in situ) PMID:16602821; 2 more
- Fnta: (TS28, RT-PCR)
- Fos: (TS28, RT-PCR); (TS27, immunohistochemistry) PMID:18260139
- Fosb: (TS27, RNA in situ) PMID:15618518
- Foxa1: (TS28, immunohistochemistry) PMID:15567715; (TS28, RNA in situ) PMID:16602821
- Foxa2 (forkhead box A2): (TS23, RNA in situ) PMID:16602821; (TS28, RNA in situ) PMID:16602821
- Foxa3: (TS28, RNA in situ) PMID:16602821
- Foxc2: (TS28, RNA in situ) PMID:16602821
- Foxd1 (forkhead box D1): (TS28, RNA in situ) PMID:16602821
- Foxd3: (TS22, RNA in situ) PMID:14681479; (TS28, RNA in situ) PMID:16602821
- Foxg1: (TS23, RNA in situ) PMID:16602821; (TS28, RNA in situ) PMID:16602821
- Foxj1: (TS28, RNA in situ) PMID:21697387
- Foxj2 (forkhead box J2): (TS23, RNA in situ) PMID:16602821; (TS22, RNA in situ) PMID:14681479; 1 more
- Foxk1: (TS27, RNA in situ) PMID:15618518; (TS28, RNA in situ) PMID:16602821; 1 more
- Foxl1: (TS27, RNA in situ) PMID:15618518
- Foxm1 (forkhead box M1): (TS23, RNA in situ) PMID:16602821; (TS28, RNA in situ) PMID:16602821; 1 more
- Foxn1: (TS28, RNA in situ) PMID:16602821; (TS23, RNA in situ) PMID:16602821
- Foxn4: (TS28, RNA in situ) PMID:16602821; (TS23, RNA in situ) PMID:16602821
- Foxo1: (TS28, RNA in situ) PMID:16602821
- Foxo3: (TS28, RNA in situ) PMID:16602821; (TS23, RNA in situ) PMID:16602821
- Foxo4: (TS23, RNA in situ) PMID:16602821; (TS28, RNA in situ) PMID:16602821
- Foxp1: (TS28, northern) PMID:14980377
- Foxp2: (TS23, RNA in situ) PMID:16602821; (TS28, RNA in situ) PMID:12687690; 2 more
- Foxp3: (TS23, RNA in situ) PMID:16602821; (TS28, RNA in situ) PMID:16602821
- Foxp4: (TS27, RNA in situ) PMID:15618518; (TS28, RNA in situ) PMID:16602821
- Foxq1: (TS27, RNA in situ) PMID:15618518
- Fpgs: (TS28, RT-PCR)
- Fras1: (TS28, RNA in situ) PMID:32333816
- Frat2: (TS22, RNA in situ) PMID:14681479
- Frk: (TS28, RT-PCR)
- Frmd7: (TS27, western) PMID:19892780
- Frzb: (TS28, knock-in reporter); (TS28, RT-PCR); 1 more
- Fst: (TS22, RNA in situ) PMID:34321999
- Fstl5: (TS28, RNA in situ) PMID:16602821; (TS23, RNA in situ) PMID:16602821
- Fth1 (ferritin heavy polypeptide 1): (TS23, RNA in situ) PMID:16602821; (TS22, RNA in situ) PMID:14681479; 1 more
- Ftsj3: (TS23, RNA in situ) PMID:16602821; (TS28, RNA in situ) PMID:16602821
- Fubp1 (far upstream element (FUSE) binding protein 1): (TS27, RNA in situ) PMID:16033648; (TS28, RNA in situ) PMID:16602821; 1 more
- Fus: (TS27, RNA in situ) PMID:16033648
- Fxr1: (TS27, RNA in situ) PMID:16033648
- Fxr2: (TS27, RNA in situ) PMID:16033648
- Fyco1: (TS23, RNA in situ) PMID:16602821; (TS28, RNA in situ) PMID:16602821
- Fyn (Fyn proto-oncogene, Src family tyrosine kinase): (TS22, RNA in situ) PMID:14681479; (TS23, immunohistochemistry); 1 more
- Fzd1 (frizzled class receptor 1): (TS28, RNA in situ) PMID:15226823; (TS28, RT-PCR); 1 more
- Fzd10: (TS28, RT-PCR)
- Fzd2: (TS22, RNA in situ) PMID:17953485; (TS22, RNA in situ) PMID:14681479
- Fzd3: (TS28, RNA in situ) PMID:16487141; (TS25, RNA in situ) PMID:16487141; 1 more
- Fzd4: (TS22, RNA in situ) PMID:14681479
- Fzd6: (TS22, RNA in situ) PMID:14681479; (TS28, RT-PCR)
- Fzd7: (TS22, RNA in situ) PMID:14681479
- Fzd8: (TS22, RT-PCR) PMID:18799682; (TS22, RNA in situ) PMID:14681479; 2 more
- G3bp1: (TS27, RNA in situ) PMID:16033648; (TS22, RNA in situ) PMID:14681479
- G3bp2: (TS27, RNA in situ) PMID:16033648
- Gaa (glucosidase, alpha, acid): (TS23, RNA in situ) PMID:16602821; (TS28, RNA in situ) PMID:16602821
- Gabbr1: (TS23, RNA in situ) PMID:16602821; (TS28, RNA in situ) PMID:16602821; 1 more
- Gabpa: (TS22, RNA in situ) PMID:14681479; (TS27, RNA in situ) PMID:15618518
- Gabra1: (TS28, RNA in situ) PMID:16602821
- Gabra2: (TS22, RNA in situ) PMID:34321999
- Gabra3: (TS28, RT-PCR)
- Gabra4: (TS28, knock-in reporter); (TS28, RT-PCR)
- Gabra5: (TS22, RNA in situ) PMID:21862448; (TS25, RNA in situ) PMID:21862448
- Gabra6: (TS23, RNA in situ) PMID:16602821; (TS28, RNA in situ) PMID:16602821
- Gabrb1: (TS22, RNA in situ) PMID:14681479; (TS22, RNA in situ) PMID:17953485
- Gabrb2: (TS23, RNA in situ) PMID:16602821; (TS28, RNA in situ) PMID:16602821; 2 more
- Gabrg1: (TS22, RNA in situ) PMID:34321999; (TS28, RNA in situ) PMID:16602821
- Gabrg2: (TS28, RNA in situ) PMID:16602821; (TS23, RNA in situ) PMID:16602821
- Gabrp: (TS28, RT-PCR)
- Gabrq: (TS28, RT-PCR)
- Gabrr2 (gamma-aminobutyric acid type A receptor subunit rho 2): (TS28, RNA in situ) PMID:16602821; (TS23, RNA in situ) PMID:16602821
- Gabrr3 (gamma-aminobutyric acid type A receptor subunit rho 3): (TS28, RNA in situ) PMID:16602821
- Gad1: (TS28, RT-PCR) PMID:25322942; (TS28, RT-PCR); 6 more
- Gad2: (TS28, RT-PCR); (TS28, RT-PCR) PMID:25322942; 2 more
- Gadd45g (growth arrest and DNA-damage-inducible 45 gamma): (TS22, RNA in situ) PMID:14681479
- Gadl1: (TS28, western) PMID:26327310
- Gak: (TS28, RNA in situ) PMID:16602821
- Gal: (TS28, RT-PCR); (TS28, RNA in situ) PMID:16602821
- Galnt1: (TS22, RNA in situ) PMID:14681479; (TS28, RNA in situ) PMID:16602821; 1 more
- Galnt17: (TS22, RNA in situ) PMID:14681479
- Galnt5: (TS28, RNA in situ) PMID:16602821
- Galnt9: (TS22, RNA in situ) PMID:14681479
- Galntl6 (UDP-N-acetyl-alpha-D-galactosamine:polypeptide N-acetylgalactosaminyltransferase-like 6): (TS22, RNA in situ) PMID:14681479; (TS22, RNA in situ) PMID:34321999
